microRNA set: GO0000015 phosphopyruvate hydratase complex
Species: Homo sapiens
Database: miEAA, miRWalk GO mature

microRNAs (14):
- hsa-miR-125a-5p
- hsa-miR-1260b
- hsa-miR-181d-5p
- hsa-miR-18a-3p
- hsa-miR-204-5p
- hsa-miR-222-3p
- hsa-miR-3177-3p
- hsa-miR-378a-3p
- hsa-miR-484
- hsa-miR-615-3p
- hsa-miR-744-5p
- hsa-miR-92a-3p
- hsa-miR-93-3p
- hsa-miR-99b-5p
